# GO0030194 positive regulation of blood coagulation

Organism: Homo sapiens
Source: miEAA, miRWalk GO mature

microRNAs (34):
- hsa-let-7a-5p
- hsa-let-7b-5p
- hsa-let-7d-5p
- hsa-miR-1-3p
- hsa-miR-106b-3p
- hsa-miR-124-3p
- hsa-mir-1258
- hsa-miR-1258
- hsa-miR-132-3p
- hsa-miR-138-5p
- hsa-miR-142-5p
- hsa-miR-143-3p
- hsa-miR-144-3p
- hsa-miR-145-5p
- hsa-miR-153-3p
- hsa-miR-155-5p
- hsa-miR-16-5p
- hsa-miR-17-5p
- hsa-miR-18a-5p
- hsa-miR-19a-3p
- hsa-miR-204-5p
- hsa-miR-20a-5p
- hsa-miR-26b-5p
- hsa-miR-27a-3p
- hsa-miR-301a-3p
- hsa-miR-30a-3p
- hsa-miR-30a-5p
- hsa-miR-30c-5p
- hsa-miR-335-5p
- hsa-miR-877-3p
- hsa-miR-9-5p
- hsa-miR-92a-3p
- hsa-miR-98-5p
- hsa-miR-99a-5p
